Organism: Homo sapiens
Source: MSigDB 2026.2.Hs, Human Phenotype Ontology

Members (6):
IFT140, NUP160, POLRMT, SLC30A9, SLC4A2, UMOD

Gene list: HP_STAGE_3_CHRONIC_KIDNEY_DISEASE
Stage 3 chronic kidney disease. A type of chronic kidney disease with moderately reduced glomerular filtration rate (GFR 30-59 mL/min/1.73 m2). [HPO_CONTRIBUTOR:Eurenomics_fschaefer]
Exact source: HP:0012625
